# CYCLOTHIAZIDE

Organism: Homo sapiens
Source: Probes & Drugs

Targets (25):
- RECQL (RecQ like helicase): biochemical pActivity 4.95
- CA14 (carbonic anhydrase 14): inhibitor
- LMNA (lamin A/C): biochemical pActivity 5.12
- CA7 (carbonic anhydrase 7): inhibitor
- CA4 (carbonic anhydrase 4): inhibitor
- CHRM1 (cholinergic receptor muscarinic 1): cellular pActivity 4.75
- FXYD2 (FXYD domain containing ion transport regulator 2): inhibitor
- SLC12A3 (solute carrier family 12 member 3): inhibitor; drug target
- GRIA2 (glutamate ionotropic receptor AMPA type subunit 2): allosteric modulator; biochemical pActivity 5.65; cellular pActivity 5.38
- CA13 (carbonic anhydrase 13): inhibitor
- CA6 (carbonic anhydrase 6): inhibitor
- GRIA3 (glutamate ionotropic receptor AMPA type subunit 3): allosteric modulator; biochemical pActivity 4.86; cellular pActivity 4.86
- SFRP4 (secreted frizzled related protein 4): inhibitor
- CA1 (carbonic anhydrase 1): inhibitor
- CA2 (carbonic anhydrase 2): inhibitor
- FTL (ferritin light chain): biochemical pActivity 4.4
- THRB (thyroid hormone receptor beta): biochemical pActivity 6.85
- CA9 (carbonic anhydrase 9): inhibitor
- CA3 (carbonic anhydrase 3): inhibitor
- CA12 (carbonic anhydrase 12): inhibitor
- GRIA4 (glutamate ionotropic receptor AMPA type subunit 4): biochemical pActivity 5.21
- GRIA1 (glutamate ionotropic receptor AMPA type subunit 1): allosteric modulator; biochemical pActivity 4.72; cellular pActivity 5.35
- CA5A (carbonic anhydrase 5A): inhibitor
- CA5B (carbonic anhydrase 5B): inhibitor
- BLM (BLM RecQ like helicase): biochemical pActivity 4.15
